# Signaling events mediated by TCPTP

Organism: Mus musculus
Source: NCI-Nature Pathway Interaction Database, Enrichment Map gene sets
Note: members projected from human orthologs

Genes (38):
Eif2ak2 Stat3 Met Gab1 Pdgfrb Hgf Shc1 Pdgfb Jak1 Src Ptpn2 Csf1r Stat6 Pias1 Lman1 Insr Grb2 Pik3r1 Eif2a Pik3ca Egf Ptpn1 Pik3cb Stat1 Vegfa
Stat5a Kpnb1 Ins2 Rab4a Jak3 Crebbp Stat5b Kdr Egfr Sos1 Csf1 Itga1 Itgb1
